Organism: Rattus norvegicus
Source: Rat Genome Database disease ontology annotations
Evidence codes: ISO sequence orthology

Genes annotated directly (1):
- Rbp4 (retinol binding protein 4): ISO from CTD PMID:9888420

Disease: keratomalacia
Identifier: DOID:11267
Synonyms: Retinol Deficiency; Xerotic Keratitis
Parent terms: is a corneal degeneration; is a Vitamin A Deficiency
